Organism: Homo sapiens
Source: Harmonizome dataset Klijn et al., Nat. Biotechnol., 2015 Cell Line Gene Expression Profiles
Set type: cell line
Association: gene-cell line associations by differential expression of gene across cell lines
Measurement: gene expression by RNA-seq

High expression (1041):
NSL1, ANGEL2, PACC1, GPATCH2, TAF1A, FLVCR1-DT, FLVCR1, CENPF, NIPA2, TUBGCP5, RRP15, HEATR1, TSR1, RPF2, PTPN14, TMEM33, PPP2R5A, RARS1, PRPF4, DDX21, SMC5, SCO1, TRMT13, MIR877, RPS6KC1,
DDX47, RANBP6, PLGRKT, ABCF1, MIR4657, CYFIP1, RPS26, RIC1, SRR, RBM34, ZNF35, DDX18, SASS6, NOP16, TASOR2, TATDN3, TFB2M, NOL10, KCTD3, ZNF658, ERMP1, PIGW, CIP2A, AHCTF1, NENF,
GTPBP4, LLPH, C1QBP, POLR1B, DDX46, BRD10, TRMT6, NCAPD3, NOC3L, MRPS18B, CHUK, LOC100294341, ARL17A, B3GALNT2, PURB, WARS2, DPH2, DDX27, IARS2, MCM10, ISG20L2, NIP7, SNORD96A, WDR3, PPP1R11,
QSER1, API5, SNORD103B, CTNNAL1, CRSP8P, NUP160, GMNN, COQ3, TBC1D23, RPAIN, DHX16, MCM3, CDC123, EIF4A1, TTF2, ZNF283, AP4E1, CWC22, FUBP3, DMAC1, PHC1, TTF1, TOMM70, SNORA60, SNORD18B,
TMEM14A, HMGN4, SENP3-EIF4A1, ANLN, TYW1B, PPME1, GCNT7, C6orf136, NUDT21, ARHGAP1, ZNF354B, SET, NAA50, GEMIN6, TOMM22, RPP38-DT, CRCP, RIF1, ZNF165, UTP4, ALOXE3, UIMC1, CSTF2, PARGP1, CCT2,
EMG1, SCARNA15, PRMT3, CMSS1, KIF20B, ZNF221, DDX56, NUP88, CIAO1, SNORD65, GLMN, TCOF1, TRMT10C, ADI1, MYBBP1A, RNF20, NOL8, SNORD36A, COPS3, MTX3, CHORDC1, DNTTIP2, LRRC39, TTI1, UBE4A,
AHCY, MED31, SNORA17A, PTER, DPM1, KARS1, MTR, SSRP1, ZNF45, TIMCC, SNORA1, MSANTD2, EIF2B1, SNORD63, SLC30A9, TP53TG5, EPRS1, PRPS2, SEC23IP, SNORD80, FLJ37201, BCLAF1, CCT6A, BMS1, NUP37,
SMYD2, MRPL47, ZNF699, PSMC3, ELAC2, CAPRIN1, MRS2, RAD23B, TXNL4B, DDIAS, E2F4, BRCA2, MCM9, ZNF551, ERCC6L, DNAJC25, MRPL50, ALKBH8, FOXO3B, UHRF2, ZNF562, ZNF815P, CCNB1, C2CD3, EIF3M,
CKAP5, ALG14, POLR2A, RWDD3, SNORA71A, SOX15, MTF1, LOC646214, ZBTB6, CTAGE7P, ZNF234, HSPA14, USF3, SNORD14E, CNOT6, POLR1F, GDAP2, SNORA4, NPM1, CMTM6, TUBB, CCDC126, DCAF4L1, MRM2, RRP12,
ZNF23, KIF3B, PPP6C, SF3A1, EI24, RBAK-RBAKDN, ANAPC15, MIR1304, GAPVD1, POLR2C, TEX10, PSMD13, TIMM10B, CENPK, EBNA1BP2, MFN1, LIAS, PSME3, ZNF20, NOP2, MCM4, PUS3, GNL3L, LINC00294, ZBTB26,
PRPF19, MTERF1, OGFOD1, ZDHHC23, GNAI3, GART, NUP107, BCAS2, DTWD2, GEMIN4, C12orf60, DTX2P1-UPK3BP1-PMS2P11, SNORD12, MRRF, THOC3, PGBD3, PA2G4, UBQLN1, NSUN6, GOT2, TFAM, QTRT2, KNSTRN, SNORA65, ESCO2,
SYNCRIP, FAF2, PRKAA1, MIR621, SNORD75, SPAG17, SF3A3, COX10, SNORA23, PAK1IP1, SMIM15, LSG1, HSPA8, RPS3A, FTSJ3, ZNF442, WDR36, NUP214, CEBPZ, ZNF573, ZNF530, RPS7, YAE1, DDX19A, FJX1,
HCG18, NIPA1, HARS1, PDSS1, F3, MIR1226, SNORD77, PDF, KBTBD4, VKORC1L1, FREY1, LOC100130746, DEPDC4, NOLC1, HNRNPAB, ZSCAN5A, SNORA40, DBT, TCP11L1, SMG1P7, SNORA17B, KIF9, RABGEF1, SNORD12B, ETF1,
PDE12, SNORD14D, STRAP, SLC25A15, UBAC1, SERBP1, LOC100132240, NMT2, LTV1, THADA, LRRC58, SNORD58C, ERCC6, OSER1, CCDC25, YWHAG, SNORD99, ZNF391, ZNF26, KCTD12, ZNF772, ZNF714, NDC1, GTF2H4, VPS53,
AGAP6, FAM120A, MXD3, ZNF485, UTP14A, TANGO6, CPED1, COA6, WDR5, DYNC2H1, TIMM8A, IPPK, LOC100128130, NAT10, ANP32B, SNORD14C, SNX14, ZNF19, PRPF8, RAG1, NIFK, MRPL35, SNORA32, SNORD12C, RFC3,
XPOT, LARP4B, RBAK, GAD1, AQR, NUDT15, SFXN1, SNORD50A, MCMBP, TYW1, SNORD25, DCAF13, SRPRA, ZNF404, TRIM39, SNORA25, ZNF695, SGO2, AHSA1, SNORA63, ZNF33B, TENT4B, DCAF13P3, CRK, RAPSN,
ZNF782, YWHAE, FAM199X, ZNF443, ENTR1, SIKE1, ZNF684, NR4A2, NR1D2, PTPN11, WDR75, PHLPP2, ATG3, GTPBP8, PRPF38B, SNORD4B, TRIM27, RABEP1, DNAJC25-GNG10, M6PR, SNORD17, SNORA18, PPIF, STIL, MRPL19,
TCEANC2, SMS, ZNF670-ZNF695, RFC2, VTA1, COG8, HIPK3, SETD9, ZNF670, CCDC138, WBP11P1, GLE1, CTR9, DEK, NCBP3, ANKRD10-IT1, PHKB, ZNF202, NHLRC2, COA1, NIPAL1, TRAPPC4, PHAX, ZPR1, AAR2,
RINT1, LOC100506325, CDC7, C3orf49, SNORD6, GPATCH4, SNORA64, EIF3CL, USP16, NUP188, MIR4315-1, ALG10B, URM1, SUV39H2, RUFY2, PRELID1, PKP2, FAT2, CAV2, LRTOMT, EXOSC2, SETD6, DLG1, MAPK8, BNIP1,
NF1, CDK5RAP1, TAF5, TRIM39-RPP21, GNG10, YME1L1, ZNF286B, CUL5, MCTS2, SNAPC4, TIPIN, HELB, CELF1, METAP2, OPA1, CDC40, SNORD78, CTDNEP1, IPO8, FBXO45, LOC143188, TLCD4-RWDD3, KCNJ14, NKRF, GUSBP2,
RCC1L, NAE1, EIF3IP1, TIMM23, PRDX3, NETO2, ARFIP2, SNORA66, METTL3, LOC257396, PUM3, SNORA8, MAPK9, CD2BP2, ZNF230, KLHL18, ANKRD42, ADM5, ASB14, TAB3, HUS1, MED27, DNAJC24, LOC283922, SPIN1,
SLC25A24, HNRNPK, SBDS, TBK1, PNPT1, SLC30A7, HSPH1, SF3B3, SNORA10, BROX, KDM4C, DARS2, CMTR2, RBBP9, SNORD24, CLSPN, LOC100506562, SDHD, TEFM, SAAL1, SNORA71B, ERCC6L2, DBF4, NHP2, SNORD50B,
DIAPH1, GTF2IRD1P1, NIFK-AS1, TAS2R19, TDP2, RAB3GAP2, ARL5B, PPP2R2A, ZNF121, ASCC3, PSMD12, NUP58, SNORA56, THOC5, ANKIB1, ZKSCAN4, KRIT1, HPRT1, PEX3, EFHC1, NFS1, SNORA53, PSMD7, CLDN20, TPTE2P5,
SNORA9, SNORD95, STK4-DT, TUFM, RLIM, CFAP251, ZNF675, NCBP1, SHPK, ZNF286A, SPOUT1, SH2D4A, ETAA1, ZNF544, RPL9, GTPBP10, LYPLAL1, MIR3651, TJP1, ELP1, SMYD4, ECD, SNORD58A, AIMP2, ITCH,
SNORD88C, ABITRAM, ACD, LOC727896, DCAF1, LOC731605, KLRG1, SURF2, ZNF343, ANKEF1, DPM2, SNORD5, ZNF484, LSM5, FERRY3, NSD1, CCDC73, SLC7A5, TIMM23B, USP6, DCUN1D5, PIK3R4, SUPT16H, PBK, UBE2V1,
CEP55, PRXL2C, LRRC37A2, TIPRL, ANKS6, MYO1B, SOCS2, ZMYND11, APIP, RAET1K, MRPS2, CIAPIN1, THAP6, SNORD49A, ERI2, OAT, PPM1G, FBXO9, THBS4, ADAT1, ARL13B, SLC7A6OS, SMC2, TRIM14, ALKBH3,
SNORD2, USP15, CCT4, SCARNA12, SNORA81, ERBIN, LOC100507599, SEH1L, MLKL, PRPF18, ITFG2, MAPKAP1, FAR1, ATP5F1C, SNORA84, GIN1, LOC100506472, MFAP3, TRIM59, PDCD11, ZSCAN12P1, NEURL1, HARBI1, ZNF780B, SNORD119,
DNAJA2, MTRF1L, DUBR, IPO11, SNORD36B, MT1E, SBNO1, CCDC18, MCTS1, PTPMT1, RIOX2, OCLM, MAP2K4, CUL4B, MOCS3, NAA35, FLJ41757, RABEPK, CCDC81, SPICE1, SYNJ2BP, ZNF322, ZNF227, DNAJC7, MKRN2OS,
DR1, LOC100505932, APPL1, TRNT1, LIN7C, KIN, TPX2, CCNH, KATNBL1P6, MATCAP2, RPP21, PHLDB2, DENR, SNORA69, HSPA4, NUP43, NCBP2AS2, CTDSPL, ABHD5, RPL6, SPIN4, SNORA71C, POLR1H, DNAAF1, CLNS1A,
FBXW2, NOL11, ZNF235, LATS1, CENATAC, RPP40, XPA, ZWILCH, CEP78, GTF3C4, CBX3, TMEM40, MB21D2, MRPL32, IMPDH2, FANCC, MRPL20, ZNF232, UBE2G2, KRR1, MRPL30, CARNMT1, TCP1, RBM12, THBS1,
EXTL2, EIF2S1, ZNF674-AS1, RPL17, MIR590, ARL13A, GDAP1, PROSER2, ZBTB43, ZNF799, EIF4H, UCHL3, TLCD4, ZNF845, FAM133B, ZNF440, ANKMY2, RRM2, RBM28, CCP110, PIGL, TBCCD1, APLN, MIR1248, PSME3IP1,
TPRKB, MAK16, PREP, CLK4, SLC30A6, DIAPH3, NT5C3A, H2AC15, FEZ1, MINDY3, CHD1, SSB, ZW10, MAP7D3, RPAP3, DNM1L, EFCAB10, DHFR2, ZNF625-ZNF20, USP24, SNORA6, AIDA, ZFP62, TVP23A, CARD10,
GPN1, CPSF3, FEN1, CYB5D1, ARL6, H2AC12, TBC1D15, ABCA15P, DSE, SNORD21, LOC100128416, MOB4, CMPK1, GTF2F2, ANKAR, TFCP2, ZNF180, COX15, PPP4R1, CSDE1, SNORD83A, SNORD79, ZKSCAN8, ZC3H15, RRN3,
LARP4, YKT6, MIR3682, TRIM6, RPS15AP10, INAFM2, GATAD1, METTL16, SLC35G1, FRS2, MIR4691, ZNF487, CCDC93, MRPS31, PARG, C4orf36, SNORA5B, SNORD15A, PTBP3, SNORA72, PSMD5, DDX3X, RASAL2, TRIM44, ATP13A3,
MAPRE1, RAE1, RPAP2, UBAC2-AS1, CYCS, AKAP10, RNASEH1, UPF2, ARID4B, MED17, ABHD10, PSTPIP2, GTF2H2, FAM169A, MRPS22, SNORD139, KCNJ5-AS1, ZNF431, AFG1L, ATP5PB, SNORD83B, SOX7, RTCA, TMC2, ZNF155,
ZNF12, LOC100130428, ODF2, PTPN12, SLC71A1, KIAA0753, RAB14, ARHGAP11A, DLAT, DLG1-AS1, NUFIP1, POLA1, TMEM69, GTF2H2C_2, PDCD2, ZNF408, FXN, SNORD1C, CD274, BRD7, CDCA7L, TTC27, NEDD1, ARL14EP, C1D,
KMT2A, GINS3, PTCD2, SETD2, CCHCR1, NEMP2, SNORD101, NDRG3, APEX2, DHX9, ZUP1, NOC2L, MED22, SLC71A3P, MRPL21, RBM17, DKC1, GPSM2, WDR43, NUDCD1, PCGF6, LIPT1, PRPF40A, AGBL2, CWF19L2,
EDRF1, UTP20, UTP11, LOC642846, ZBTB11, MIOS, ZNF354A, RPP38, PGGT1B, PALS2, HNRNPA3P1, DIS3, LSMEM2, SNORA14B, CAMK2N2, RPRD1B, ACTR5, TRAF6, FASTKD3, DBR1, PMS2P4, POLDIP2, ANAPC1, LOC100507424, RBL1,
PEDS1-UBE2V1, MPHOSPH9, TMEM38B, KNL1, ADK, SPAG1, RPL39, TRAIP, FRRS1, PRKDC, CLTB, EIF5A, DNAJC2, LOC100288842, CCNT1, SNORD94, PRICKLE1, RPA3, BCCIP, PARL, HERC2P2, EXPH5, PALS1, ZNF488, ORC2,
TRMT11, MRPL42, SNORD81, WHAMMP3, SCAI, POLR2H, ZSCAN5B, ARCN1, NSUN3, CCNC, PRIM1, DHX33, ZNF367, SLC60A2, ALG10, SLC25A5, DENND2C, LGALS8, HFE, UMPS, FIGNL1, NRIP2, ZNF680, PIH1D2, OTUD1,
WBP11, IMP4, DEPDC1B, GGCT, RPGRIP1, LOC441242, DCTN5, GTF2H3, TRDMT1, WDR77, DHX29, CCDC125, EAF1, PACSIN3, FNBP4, TFG, LOC100129534, SNORA71E, HRAS, ZNF550, SNORD67, RFC1, SKP2, TXNDC9, SAMD9,
UBE3D, LMNB2, CFP, PMS2CL, RAD51AP1, TFCP2L1, BMS1P4, BLZF1, OSBPL11, ZNF226, TMCC3, KIF18A, RMI1, NRM, SEPTIN7, URGCP

Low expression (551):
G6PC3, LOC100129518, IDNK, FAM50A, ST6GALNAC4, SCAMP5, ACACB, DHCR7, ABHD16A, DHX40, SH3YL1, IFT172, ZNF83, ZNF559-ZNF177, ZNF566, SEMA6A, ZFAND3, ZNF888, ATP6V0E2-AS1, ZNF461, ZNF611, ACOT2, RGS2, DGAT2, LOC730101,
ATP6V0E2, ZFP14, SNAI3-AS1, ZNF559, MEI1, ZNF396, GPRASP3, STBD1, ARF1, YIPF3, ZNF177, ZNF321P, SNHG32, RXRB, FLACC1, ARMCX5-GPRASP2, ZMAT2, TMEM231, ATF6B, PRORSD1P, RNF32-DT, RPP25, RNF187, SLC25A4, FBXO41,
ZNF567, AGPAT1, REPIN1, RNF157-AS1, SNAI1, TCEAL8, MYO1F, ZNF260, SLC2A5, AMN1, PLPPR2, IPO5P1, TTC23L, CMTR1, RPRD1A, PAG1, MXD4, ZNF529, MAGI2, TTLL1, MACIR, SLC46A1, ZNF615, TMEM220, ARL8A,
SARM1, MAGED1, ZNF468, GPANK1, MIR1282, ARMCX5, NEK3, PLCD1, SSR4, NPR2, SPON2, ZNF420, ZDHHC21, CYP2R1, IVD, ACAA2, PLD3, UBE2R2, PBXIP1, DCP1B, CLGN, SERF2, PNPLA3, ZNF91, CYB5A,
THEM4, RABAC1, TMEM216, RTL8C, SHARPIN, GMPR, CALCOCO1, ZNF816, GLRX, FN3K, CCDC28B, ANXA6, ASRGL1, CYP2U1, HAGH, TOB2, GSTM4, ZNF600, WBP1, RPL37A, CTDSP2, CSNK1D, GGT7, ZNF28, RAB40B,
ANGPTL4, ZNF816-ZNF321P, CAPN3, ZNF239, UBB, TPRA1, SDHAP3, UNK, SEPTIN4, PIM2, CD27, DYNLT3, TMEM219, PTPN18, ANAPC11, FAM228B, NDUFA6, C22orf15, SHISA4, ADD1, KRTCAP3, TMEM205, SCCPDH, LRFN1, MAFG-AS1,
KLF9, STK32C, CCNI, PPFIA4, CHCHD10, CCNE1, ZNF578, ZNF761, ZNF701, PRKAR2B, CTSO, IAH1, LOC145783, RASA4CP, TMEM121, NFKBIL1, LOC283887, RGL2, CIB2, CFLAR, GNPAT, L3MBTL1, PYCR1, PMVK, PHF1,
ERICH6, CRAT, BBS1, SNPH, SCOC-AS1, GPR68, SPAG8, IFI6, ASTN2, RND2, DOK1, ATP6V1B1, YPEL2, LINC01023, NBEA, PSAP, ZNF687, VESTAR, ACADS, ASPSCR1, KLHL41, SLC12A7, PPP1R15B, ZNF467, GRIN2D,
FAM47E-STBD1, CDNF, USP48, WDR26, ZNF160, NCK2, RNF5, FKBP8, PGAP2, SMCO4, WDR35, SLC2A11, TNXB, PLEKHM2, GUK1, ADIPOR1, GLIPR2, SGCB, SBF1, MSH4, CTHRC1, TTC12, RDH12, ZNF14, MIR4469,
CGNL1, PLCL2, PRKACB, METTL25B, FMO5, TRPC1, LPXN, PDE4A, LEKR1, PCDHB13, SNHG33, ULK1, SLC39A4, CLCN7, CYFIP2, HLTF, ATP5IF1, HCLS1, CASS4, NHLRC4, NODAL, FAM184A, CUEDC2, RNPEPL1, HMGCL,
KDM3A, MAN2B1, MAF1, CARHSP1, GFOD3P, BAG2, PPM1M, NCSTN, MAML3, PBX2, CRELD1, TMEM38A, FOXP4, SREBF2, VPS52, LRRCC1, ITGA7, LARGE1, FTL, INO80B-WBP1, ZNF350, PEPD, VPS28, DAPK1, LOC93622,
POMT1, ZFTRAF1, CTBP1, ULK2, ATG2A, MEF2D, RAB4A, RTL8B, HCG25, CADPS2, SIMC1, BBS5, KLF10, LMAN2L, RAB4B-EGLN2, TBCC, NKAIN1, ABCB6, RAB3B, CRELD2, LOC728743, FUT4, PAPSS2, IKBKB, CDC34,
AACS, LINC00667, BRPF3, SATB1, SLC35E2A, ELOB, TMEM9, LRPAP1, GRHPR, KLHL12, PHPT1, CAMTA1, LOXL3, SOX4, NBR1, RPS6KA2, ZNF141, RNF157, MIA-RAB4B, CDIPT, CTBP1-AS, TMEM94, SNAP47, THEMIS2, PYCR2,
BRD1, JMJD4, TENT5C, DNAJC4, MRPL55, RAB4B, TNIK, BRD2, MAPKAPK2, TMEM63B, PYCARD-AS1, KLHL35, FBXO42, ZNF614, ZNF595, DOCK11, GNB2, TSPAN15, TAPBP, UQCC2, UCP2, GRINA, TRIM38, NTPCR, RERE,
HINT2, ZBTB22, ACAT2, ANO7, LOC100506606, HTRA2, ZCWPW1, RAB15, CCDC149, DCAF10, CHFR, NFATC1, FRY, LMCD1, HGSNAT, COX7A2L, RCOR3, ZNF585B, SHANK3, EPOP, HLA-L, MARCKSL1, ZNF621, GCA, PPM1A,
COLQ, TTLL7, ALMS1P1, BTG1, SVIP, LOC728613, CDKN1C, ZNF428, FBXO11, CAPZB, GNG7, BPHL, LOC148709, FARP1, KRTCAP2, ECH1, STRADA, CFAP96, DDAH2, MDFIC, TBXAS1, GRAMD1A, CALR, SLC35B2, RBX1,
PBLD, SPPL2B, GRN, PPP6R2, AIFM3, NDUFV1, APPBP2, XRCC1, ID2, ABCC10, NBAS, PNRC1, CCDC107, ZSCAN16, CYB5R1, UAP1L1, ACTR10, LOC100510710, SMARCAL1, CYTH2, CDK2AP2, MAP2K2, GNE, ZSWIM4, TNFRSF19,
TPP1, TMT1B, TMEM191A, AK7, DENND6B, TMEM134, GRK4, KCNMB3, HID1, MIR570HG, NDUFA11, ZBED6, TSC22D4, DHX58, FAHD2B, LAPTM4A, TCEAL9, SLC7A2, KDM4B, FKBP2, CATIP, WASF2, FLVCR2, B3GNT7, SLC66A1,
SPAG16, CLN3, LINC00339, PTOV1, TP53I11, NR1D1, COLGALT2, SRF, MED25, UBAP2, MTCH1, UBXN2B, PIM3, TPM3P9, KDM5B, DTNBP1, FAM20A, E2F5, NREP, ARF6, ASH2L, PPP1R9B, TLE3, LRRC56, PEX11G,
NPR1, NCKAP1L, KIRREL2, IGFBP2, FUZ, PACSIN2, ZNF862, ATG4B, LRP3, STOM, TMEM86A, FBXO43, ATP8B2, GSTM1, PRR29, MTHFR, GALT, CNPY3, PALM2AKAP2, SMAD4, AXIN2, STK25, TSPAN18, B2M, TM2D2,
PLXNA3, LOC100130027, KIAA2013, EGLN3, MCCD1, HSF1, AS3MT, GNPTG, MT-TY, RCN3, DPYSL3, HADH, CPM, PBX4, SHF, MEF2A, STAT5A, DXO, GBA1LP, CHMP4A, PPIE, ZFAND4, ARSA, ZNF76, CMTM7,
PLEKHG4, NELFE, HCFC1R1, SSBP2, C2orf72, SIPA1, ZC3H11A, DYSF, PKIB, EGLN2, TNFRSF18, NEU1, FRS3, DIXDC1, CTSL, SYTL4, MRPL14, SLC35E2B, ZNF525, FKBP1B, FAM193A, TMEM8B, HTT, WDTC1, CD27-AS1,
ZNG1F

Gene list: KYSE-150
Human esophageal squamous cell carcinoma cell line; established from the poorly differentiated esophageal squamous cell carcinoma resected from upper (cervical) esophagus of a 49-year-old Japanese woman after receiving radiotherapy. (BRENDA Tissue and Enzyme Source Ontology, BTO_0002427)
